Disease: anal canal squamous cell carcinoma
Species: Rattus norvegicus
Database: Rat Genome Database disease ontology annotations
Description: An anal canal cancer that derives from epithelial squamous cells.
Identifier: DOID:7177
Parent terms: is a squamous cell carcinoma; is a anal canal carcinoma
Evidence codes: ISO sequence orthology

Genes annotated directly (2):
- Ikzf1 (IKAROS family zinc finger 1): ISO from ClinVar PMID:25741868
- Slc34a3 (solute carrier family 34 member 3): ISO from ClinVar PMID:24176905
